Organism: Homo sapiens
Source: miEAA, miRWalk GO mature

microRNAs (52):
hsa-let-7a-5p hsa-let-7b-5p hsa-let-7c-5p hsa-let-7e-5p hsa-let-7g-5p hsa-miR-1-3p hsa-miR-101-3p hsa-miR-106b-3p hsa-miR-106b-5p hsa-miR-10a-5p hsa-miR-1226-3p hsa-miR-124-3p hsa-miR-125b-5p hsa-miR-128-3p hsa-miR-1296-5p hsa-miR-1301-3p hsa-miR-149-5p hsa-miR-155-5p hsa-miR-15b-5p hsa-miR-16-5p hsa-miR-186-5p hsa-miR-192-5p hsa-miR-193b-3p hsa-miR-196a-5p hsa-miR-203a-3p
hsa-miR-204-5p hsa-miR-222-3p hsa-miR-23a-3p hsa-miR-24-3p hsa-miR-26b-5p hsa-miR-30a-5p hsa-miR-30c-5p hsa-miR-320a-3p hsa-miR-324-5p hsa-miR-330-3p hsa-miR-330-5p hsa-miR-331-3p hsa-miR-335-5p hsa-miR-374b-5p hsa-miR-421 hsa-miR-423-3p hsa-miR-425-5p hsa-miR-455-3p hsa-miR-484 hsa-miR-542-3p hsa-miR-615-3p hsa-miR-708-5p hsa-miR-744-5p hsa-miR-877-3p hsa-miR-9-5p
hsa-miR-92a-3p hsa-miR-93-5p

microRNA set: GO0008536 ran gtpase binding
